Omenn syndrome
Rattus norvegicus, Alliance of Genome Resources disease annotations

A severe combined immunodeficiency that has material basis in the RAG1 and RAG2 genes on chromosome 11p and the Artemis gene on chromosome 10p. It is characterized by erythroderma, desquamation, alopecia, chronic diarrhea, failure to thrive, lymphadenopathy, and hepatosplenomegaly.

Identifier: DOID:0060010
Synonyms: combined immunodeficiency with hypereosinophilia; familial reticuloendotheliosis, with eosinophilia; Omenn's syndrome; Omenns syndrome; severe combined immunodeficiency with hypereosinophilia
Parent terms: is a syndrome; is a severe combined immunodeficiency; is a Eosinophilia
Evidence codes: IEA electronic annotation

Associated genes (5):
- Rag1 (recombination activating 1): implicated via orthology, IEA based on RAG1 (Hsa), Rag1 (Mmu)
- Dclre1c (DNA cross-link repair 1C): implicated via orthology, IEA based on DCLRE1C (Hsa)
- Psmb7 (proteasome 20S subunit beta 7): implicated via orthology, IEA based on PUP1 (Sce)
- Rag2 (recombination activating 2): implicated via orthology, IEA based on RAG2 (Hsa), Rag2 (Mmu)
- Psmb10 (proteasome 20S subunit beta 10): implicated via orthology, IEA based on PUP1 (Sce)
